viral hepatitis
Homo sapiens, Alliance of Genome Resources disease annotations

A hepatitis that involves viral infection causing inflammation of the liver.

Identifier: DOID:1884
Synonyms: viral hepatitis with hepatic coma
Parent terms: is a hepatitis; is a viral infectious disease
Child terms with annotated genes: Human Viral Hepatitis (159)
Evidence codes: IAGP association of genotype and phenotype; IDA direct assay; IEP expression pattern

Associated genes (16):
- ADIPOQ (adiponectin, C1Q and collagen domain containing): marker, IEP PMID:16115302
- CA1 (carbonic anhydrase 1): implicated, IDA PMID:12806141
- CA2 (carbonic anhydrase 2): implicated, IDA PMID:12806141
- CD163 (CD163 molecule): marker, IEP PMID:31687981
- COL1A1 (collagen type I alpha 1 chain): marker, IEP PMID:1670041
- CYP2E1 (cytochrome P450 family 2 subfamily E member 1): implicated, IAGP PMID:20939108
- F2 (coagulation factor II, thrombin): implicated, IDA PMID:21805422
- GPC3 (glypican 3): marker, IEP PMID:28801286
- IFNG (interferon gamma): marker, IEP PMID:17158635
- IL10 (interleukin 10): implicated, IAGP PMID:30109600
- IL2 (interleukin 2): implicated, IAGP PMID:21162873
- IL2RB (interleukin 2 receptor subunit beta): marker, IEP PMID:1325198
- SMAD4 (SMAD family member 4): marker, IEP PMID:22799322
- STAT4 (signal transducer and activator of transcription 4): marker, IEP PMID:24731448
- TERT (telomerase reverse transcriptase): marker, IEP PMID:17212643
- XRCC1 (X-ray repair cross complementing 1): implicated, IAGP PMID:19194663

Further genes annotated to more specific terms (148):
ABCA1, ABCB1, ABCB11, ACE, ADAR, AFP, AICDA, ANG, APOA1, APOE, AURKA, C2, CA9, CCL2, CCL4, CCL5, CCND1, CCND2, CCR3, CCR5, CD1D, CD209, CD226, CD274, CD68,
CEMIP2, CLDN1, CLEC4M, CPT1A, CRP, CTLA4, CTNNB1, CXCL10, CXCL8, CYP27B1, CYP2D6, DOCK8, EFTUD2, EIF2AK2, EIF2AK3, FAS, FASLG, FOXP3, GGT1, GPT, GPT2, GRAP2, GSTM1, GSTT1, HLA-DPA1,
HLA-DPB1, HLA-DQA1, HLA-DQB1, HLA-DRB1, HLA-G, IDO1, IFNA2, IFNAR1, IFNAR2, IFNGR1, IFNL1, IFNL3, IFNL4, IGF2, IL10RB, IL12A, IL12B, IL13, IL18, IL1B, IL21, IL27, IL32, IL33, IL33R,
IL4, IL6, IRF5, IRF9, ISG15, ITIH4, ITPA, JAK1, KEAP1, KIR2DL2, KIR2DS1, KIR3DL1, KIR3DS1, KLRC1, KLRK1, KRT18, KRT8, LDLR, LEP, LEPR, LGALS3, MAP4K4, MBL2, MIR107, MIR122,
MIR146A, MIR155, MIR181C, MIR21, MIR223, MPL, MTHFR, MX1, MYC, MYD88, NCR1, NCR3, NFKB1, NFKBIA, PDCD1, PLAU, PLAUR, PPARA, PPP1R15A, PRDM1, PREX2, PRF1, PTX3, SAMHD1, SLC11A1,
SLC6A4, SPP1, STAT1, STAT2, STAT3, STING1, TAP1, TGFB1, TLR2, TLR3, TLR4, TLR9, TNF, TNFAIP3, TNFRSF1A, TNFSF13B, TREM1, UGT1A1, UGT1A6, USP18, VDR, ZC3H12A, ZFHX3
